Organism: Homo sapiens
Source: Enrichr library DisGeNET
Set type: genes associated with a disease
Resource: https://www.disgenet.org

Genes (13):
AIP, ASXL1, ASXL2, ATP6V0A2, BRAF, GPR101, HRAS, KRAS, MAP2K1, MAP2K2, MTOR, RBM10, TBL1XR1

Gene list: Deep palmar crease
